Organism: Macaca mulatta
Source: Gene Ontology annotations
Aspect: molecular function
Evidence codes: IBA biological aspect of ancestor; IEA electronic annotation

Genes annotated directly (1):
- B3GALT6 (beta-1,3-galactosyltransferase 6): enables, IBA; IEA

GO term: galactosylxylosylprotein 3-beta-galactosyltransferase activity
Catalysis of the reaction: 4-beta-D-galactosyl-O-beta-D-xylosylprotein + UDP-galactose = 3-beta-D-galactosyl-4-beta-D-galactosyl-O-beta-D-xylosylprotein + UDP.
Identifier: GO:0047220
Parent terms: is a UDP-galactosyltransferase activity; is a catalytic activity, acting on a glycoprotein
